Organism: Homo sapiens
Source: Enrichr library Virus-Host PPI P-HIPSTer 2020
Set type: human proteins that interact, or are predicted to interact, with a virus or viral protein
Resource: http://phipster.org/

Genes (48):
ABL1, APP, ATAD2B, ATM, BAG3, CHERP, COA6, CTNNB1, CUL1, EP300, EPHX4, ESR1, EZR, FN1, GRB2, GRK2, HSPA4, HSPA5, HSPA8, IL12B, MACF1, MSN, MTSS2, PEX5, PGAP1,
PPME1, PRPF6, PSME3, PTK2, PTK2B, RAD23B, SGTA, SIN3A, SIN3B, SMARCA4, SPTA1, SRC, STAT1, STAT3, TCERG1, TLN2, TRIM28, VARS1, YWHAB, YWHAE, YWHAG, YWHAQ, YWHAZ

Set: Influenza A virus (A/Hong Kong/1073/99(H9N2)) matrix protein 1 (gene: M1)
